microRNA set: CRCP
Species: Homo sapiens
Database: miEAA, miRTarBase mature

microRNAs (191):
hsa-miR-541-3p, hsa-miR-302c-3p, hsa-miR-196a-3p, hsa-miR-4696, hsa-miR-30b-3p, hsa-miR-203b-3p, hsa-miR-30c-1-3p, hsa-miR-302a-3p, hsa-miR-93-3p, hsa-miR-887-5p, hsa-miR-6866-5p, hsa-miR-2276-3p, hsa-miR-3190-3p, hsa-miR-4714-3p, hsa-miR-4731-5p, hsa-miR-485-5p, hsa-miR-8054, hsa-miR-519d-3p, hsa-miR-4657, hsa-miR-3929, hsa-miR-3157-3p, hsa-miR-5571-5p, hsa-miR-3123, hsa-miR-372-3p, hsa-miR-296-3p,
hsa-miR-1306-5p, hsa-miR-30c-2-3p, hsa-miR-106a-5p, hsa-miR-1976, hsa-miR-377-5p, hsa-miR-1247-3p, hsa-miR-665, hsa-miR-498-5p, hsa-miR-3152-3p, hsa-miR-4701-5p, hsa-miR-512-3p, hsa-miR-4454, hsa-miR-6809-5p, hsa-miR-6134, hsa-miR-6721-5p, hsa-miR-6788-5p, hsa-miR-3974, hsa-miR-6785-5p, hsa-miR-4257, hsa-miR-654-5p, hsa-miR-6499-3p, hsa-miR-6764-5p, hsa-miR-766-3p, hsa-miR-939-3p, hsa-miR-6779-5p,
hsa-miR-486-3p, hsa-miR-328-5p, hsa-miR-3145-5p, hsa-miR-6849-3p, hsa-miR-6128, hsa-miR-3690, hsa-miR-2467-3p, hsa-miR-302d-3p, hsa-miR-149-3p, hsa-miR-3148, hsa-miR-20a-5p, hsa-miR-3925-5p, hsa-miR-520b-3p, hsa-miR-6077, hsa-miR-1910-3p, hsa-miR-17-5p, hsa-miR-7158-3p, hsa-miR-3187-3p, hsa-miR-6774-5p, hsa-miR-4635, hsa-miR-1273h-5p, hsa-miR-3192-5p, hsa-miR-6511a-5p, hsa-miR-1206, hsa-miR-520e-3p,
hsa-miR-3913-5p, hsa-miR-4279, hsa-miR-1827, hsa-miR-3609, hsa-miR-6516-5p, hsa-miR-20b-5p, hsa-miR-6743-5p, hsa-miR-619-5p, hsa-miR-4314, hsa-miR-455-3p, hsa-miR-3689b-3p, hsa-miR-373-3p, hsa-miR-4722-5p, hsa-miR-4688, hsa-miR-186-3p, hsa-miR-4491, hsa-miR-661, hsa-miR-520c-3p, hsa-miR-6506-5p, hsa-miR-6501-3p, hsa-miR-4763-5p, hsa-miR-548av-5p, hsa-miR-4284, hsa-miR-627-3p, hsa-miR-7160-5p,
hsa-miR-548k, hsa-miR-6780a-5p, hsa-miR-95-5p, hsa-miR-548n, hsa-miR-4756-3p, hsa-miR-548ao-5p, hsa-miR-6833-5p, hsa-miR-4668-5p, hsa-miR-1915-5p, hsa-miR-650, hsa-miR-610, hsa-miR-4312, hsa-miR-612, hsa-miR-508-5p, hsa-miR-150-5p, hsa-miR-4755-3p, hsa-miR-7854-3p, hsa-miR-6131, hsa-miR-4779, hsa-miR-1285-3p, hsa-miR-520d-3p, hsa-miR-93-5p, hsa-miR-24-3p, hsa-miR-7106-5p, hsa-miR-6883-5p,
hsa-miR-302b-3p, hsa-miR-6727-3p, hsa-miR-628-5p, hsa-miR-8057, hsa-miR-6858-3p, hsa-miR-302e, hsa-miR-3154, hsa-miR-3187-5p, hsa-miR-575, hsa-miR-3663-5p, hsa-miR-5589-5p, hsa-miR-3689a-3p, hsa-miR-4728-5p, hsa-miR-4662a-5p, hsa-miR-874-3p, hsa-miR-4668-3p, hsa-miR-450a-1-3p, hsa-miR-4290, hsa-miR-548s, hsa-miR-4722-3p, hsa-miR-6884-5p, hsa-miR-6770-5p, hsa-miR-5687, hsa-miR-877-5p, hsa-miR-4537,
hsa-miR-1293, hsa-miR-338-5p, hsa-miR-4478, hsa-miR-1281, hsa-miR-5189-5p, hsa-miR-6747-3p, hsa-miR-4676-5p, hsa-miR-3689c, hsa-miR-548ax, hsa-miR-6124, hsa-miR-1298-3p, hsa-miR-1915-3p, hsa-miR-526b-3p, hsa-miR-6513-5p, hsa-miR-3612, hsa-miR-4435, hsa-miR-6079, hsa-miR-548ah-5p, hsa-miR-5089-5p, hsa-miR-4468, hsa-miR-9500, hsa-miR-4483, hsa-miR-6720-5p, hsa-miR-7-5p, hsa-miR-3122,
hsa-miR-7162-3p, hsa-miR-4432, hsa-miR-4254, hsa-miR-6799-5p, hsa-miR-6860, hsa-miR-106b-5p, hsa-miR-6086, hsa-miR-451b, hsa-miR-520a-3p, hsa-miR-204-3p, hsa-miR-4524a-3p, hsa-miR-4646-5p, hsa-miR-6512-3p, hsa-miR-4485-5p, hsa-miR-1257, hsa-miR-588
